Compound: SF-22
Species: Homo sapiens
Database: Probes & Drugs

Targets (7):
- PTPN11 (protein tyrosine phosphatase non-receptor type 11): biochemical pActivity 5.0
- HTT (huntingtin): biochemical pActivity 4.45
- ALDH1A1 (aldehyde dehydrogenase 1 family member A1): biochemical pActivity 4.4
- NPY2R (neuropeptide Y receptor Y2): biochemical pActivity 6.36; cellular pActivity 6.53
- NPSR1 (neuropeptide S receptor 1): biochemical pActivity 5.6
- KDM4E (lysine demethylase 4E): biochemical pActivity 4.45
- HPGD (15-hydroxyprostaglandin dehydrogenase): biochemical pActivity 4.45
